Gene set: inositol hexakisphosphate kinase activity
Species: Homo sapiens
Database: Harmonizome dataset GO Molecular Function Annotations 2025
Description: Catalysis of the reaction: ATP + 1D-myo-inositol 1,2,3,4,5,6-hexakisphosphate = ADP + diphospho-1D-myo-inositol-pentakisphosphate. The isomeric configuration of diphospho-1D-myo-inositol-pentakisphosphate (PP-IP5) is unknown. (Gene Ontology, GO_0000828)
Link: http://amigo.geneontology.org/amigo/term/GO:0000828
Set type: molecular function
Association: gene-molecular function associations from curated gene annotations
Measurement: association by literature curation

Genes (8):
IP6K2, ITPKA, ITPKB, ITPKC, PPIP5K2, PPIP5K1, IP6K1, IP6K3
